Organism: Homo sapiens
Source: DisGeNET, all sources
Class: Disease or Syndrome

Score 0.1 to 0.3 (3):
LBR, SMARCAD1, RSPO1

Score below 0.1, mostly text-mined (5):
GJB2 HLA-A IFNA1 IFNA13 KLKB1

Disease: Sclerodactyly
UMLS: C0150988
